# CDK18 (cyclin dependent kinase 18)

Organism: Homo sapiens
Source: KEA3, The Kinase Library library
Content: substrates predicted from peptide-array kinase motifs

Predicted substrates (667):
RUSC2, MAST4, N4BP3, PPP1R3D, AGAP2, MYCL, PHLDB1, MMACHC, MAST2, ANK2, SASH1, PALMD, LCORL, ZNF646, CCNYL1, SUV39H1, BCL2L11, LARP4, BRSK1, PTPN3, ADCY6, INPP5J, SH3PXD2B, ZNF777, MNT,
LIMD1, SNTB1, ZNF385A, PPARGC1B, IQCE, AGAP3, KIAA0753, TNS2, METTL14, H1-5, MARK4, ZCCHC8, DENND4B, OTUD1, LSM11, BANK1, FGFR3, AHDC1, MAP7D3, PSD4, PPP4R2, LARP1, ATXN1, USP6NL, MARK2,
ZMYM3, TET3, FAM110A, ILKAP, CRAMP1, ARHGEF37, HMG20A, BLNK, H1-2, RNF214, RGL3, FAM234B, REPIN1, INPPL1, KIF1C, NIBAN2, RBL1, RUFY2, CNOT10, SIPA1, ULK1, TMIGD2, FOXO3, KIF21A, WDR4,
MRTFA, CBARP, PIM2, MAP7D1, DCLRE1C, CDHR5, ARHGEF11, TMC8, SPRR2D, PWWP3A, PLEKHO2, EP300, KCTD2, SLC7A10, ZMYM2, SOX18, KANSL3, MCF2L, CCSAP, CUEDC1, CABYR, CCDC92, AFF4, PPP1R12C, CEBPA,
CCDC88A, TPRN, TEDC2, KSR1, HDAC6, PDZD2, PRKN, SYNPO2L, SORBS3, CNOT12, NCOR1, RAB12, TSC22D4, LARP1B, MTX1, UBN2, SHANK2, ARHGAP22, KCTD14, KMT2E, EFS, PGR, PTPN23, COL4A2, PKD2,
MIDN, RERE, DIDO1, MAP3K3, AGGF1, ZNF219, BAHD1, NUP107, MAST3, CEP89, DENND4A, PCLO, NUP35, ZNF629, UNG, PRRT3, SYDE1, ARHGEF40, SEMA4C, PARD3, PRAG1, CCDC74A, CHD7, ITPKB, EPS8,
ARHGAP4, SETD5, KNL1, PHF20L1, CIC, MYO16, RAVER1, FAM53B, STK32C, AXIN1, TNS4, TBC1D14, GAREM2, ZNF462, SYNM, TIGD5, PAXX, CHAMP1, SRCIN1, INO80B, UBAC1, HELZ2, PRRC2A, HMX2, CROCC,
LRP6, CDC42BPB, KMT2D, TPST2, TTF2, MADD, RBBP8NL, TWIST1, WWC1, BTBD10, PLEKHG5, ANKRD11, SELENON, GORASP1, CDCA3, PRR36, NAB2, YIPF1, MYO18B, KCNQ3, PDCD4, MSH6, YAP1, NEK1, PERM1,
PHF8, MAP3K11, ZYX, SOWAHB, EPS8L3, EHBP1, CAMSAP3, CEBPE, RREB1, SLC35E1, KANSL1, BCL11B, ZC3H13, AXIN2, COL12A1, ANKRD35, SAMD14, TEAD3, PRKAG2, RTKN, RITA1, SYT13, MED13, WASF1, RING1,
ABL1, HASPIN, RB1, AKIRIN1, XPO6, DNAAF2, PRR14, MAP3K1, SRRM3, ATG2A, MPP2, CBLB, FOXE1, NFIX, TBX18, ARHGEF5, DYNC1LI2, BCL9, DTX1, ZNF524, MLANA, CEP192, CADPS, MT-ATP8, KANK1,
TNK2, ZNF276, ZC3H12A, KSR2, SGPP1, FOXL2, MAST1, FZD6, TGFB1I1, HTT, BAG3, PPP1R35, TFEB, SMTNL2, PCDH1, MAGI3, SGK1, MYBBP1A, PRR12, LRP2, IRAK1, CCDC61, CENPE, ATAD2B, KIFC3,
ZC3H18, ACD, HCN2, KANK3, NAV1, PTOV1, SYTL5, ZC3H3, RCSD1, ATAD2, PHF3, INCENP, MAP1B, SLC2A6, NIPBL, TAF4, RIF1, PKMYT1, GRB7, MYRF, ENDOV, H1-4, KMT2B, TBC1D10B, FOXK1,
MAP1S, PPRC1, CACNA1H, GIGYF1, FAT2, EPB41L1, PPFIA3, MZT2A, GLIS2, TRIM24, SRRM2, MYO9B, TSC2, RCAN3, MUC16, BCL2L12, PRKDC, FOXK2, PPM1J, GAS2L1, JPH1, DAGLA, LARP4B, NFATC4, SRCAP,
FOSL2, NECAB2, KRABD3, ZNF428, PPP1R13L, PHOX2A, SLAIN2, ARHGAP30, DISP2, USP36, SACK1G, CEP120, PALLD, SPEG, TRA2B, FMNL1, ARRDC1, TGIF1, MPLKIP, PAK6, ERC2, CEBPB, SIK1, ATXN2, NHSL3,
BRF1, FLYWCH1, WIPF3, CTDP1, TMEM259, MORC2, SOX3, NAV3, DTX3L, PROB1, TFPT, SH3BP1, BCL9L, BEST3, KLRG2, RASL11A, REST, SLX4, AKT1S1, MTCL1, ZNF598, MAP2K4, SNTA1, PHF20, MANEAL,
GPHN, INSIG1, RETREG1, PLEKHG2, DCAF10, DGKQ, STRN4, RABEPK, PRR11, PRR14L, SYN3, GRB10, CEP170B, STIM1, MAPT, SLC2A4RG, ARAF, TMEM209, CCDC137, GSTA2, PPIL6, FBXO46, RPP25, PPFIA1, TANC1,
TEX2, FAM178B, KIAA1671, AFAP1L1, PLAGL2, COBL, LRCH4, SART1, NUAK1, MARK3, MAP3K12, AMPH, RSL1D1, ARHGAP9, TRIP10, DUSP8, MCM9, PAGR1, USP43, KIF26A, TBC1D22A, ZFPM1, AKIRIN2, HSF1, TRIM36,
CNTLN, TC2N, SNW1, MON1B, PIK3R2, AGAP1, CCNO, LSR, CCDC9, COL14A1, SHROOM1, TTN, BICD2, ATF2, ARHGAP17, GSTA3, NR4A1, MYOZ2, ARHGEF18, CARD9, TMEM131, PPP1R37, NOTO, ZNF318, ACBD3,
SYN1, ARHGAP45, CLDN2, OBSCN, PRKD3, RGL2, POM121, YRDC, HTRA2, TXNRD3, ZNF592, MSL1, CCDC86, MAP1A, GREB1, COIL, NKD1, SRA1, CC2D1A, CCNL1, RENBP, TH, LMOD2, SOX15, CREBBP,
KMT2C, SAMD1, NOP9, TTC7B, RIN1, KDM6B, EFHC2, GGA3, BBC3, ZNF687, SNRK, PLEKHA6, FMN2, NFRKB, GPSM3, KIF19, MKI67, ZSWIM8, RAPH1, ZNF469, SMC4, TUFT1, FAM117A, DNAJC30, NEDD4L,
ZNF444, DRD4, IQSEC1, ADRB1, PLEKHG3, CDKN1C, AAK1, LNPK, PROSER3, WIZ, ERC1, AEBP2, ITCH, LMOD1, PARVA, E2F4, DPH1, ANKRD34A, RCAN1, EPC1, CARMIL2, CLSPN, DENND2B, NSD1, SLC12A9,
FCHSD2, ZSCAN29, PEAR1, INPP5E, KCNB1, TRMT44, SNTB2, FBRS, CLIP3, RPS6KA4, FNBP1, FBF1, RNPS1, PCDH7, FOXD2, NACA, PPP1R3F, PACSIN3, ANKRD13D, CCDC28B, FOXQ1, WASF2, RAPGEF6, TAF6, KIF21B,
KANK2, CCDC74B, SOS1, ZNF608, CARD10, FHIP1B, TNS3, MICAL3, PTPRC, MCRS1, ARHGEF17, WNK3, SCAF11, BRF2, INTS6, SPDL1, C2CD3, ARHGEF26, FASTKD4, RAB44, ZNF628, KLHDC4, STAC2, GSTA1, UBAP2L,
CASKIN1, USP24, GSE1, BCOR, HIVEP2, DGKZ, SRP72, HSPA12B, SUPT7L, SAC3D1, PCNX3, PHLDB2, SEMA6B, SNCAIP, ACVR2A, INO80E, WDFY4, PDE3B, PLEKHA4, CRY2, BTBD1, PALM3, TMEM40, ZSCAN5A, EIF2AK4,
ATP2B1, TBC1D4, DCAF12, LRFN4, AHNAK, FAM110D, PML, YTHDC2, DLX6, PPP1R26, ARHGAP39, WTIP, RANBP10, SHROOM2, AFDN, TELO2, TANC2, TRIP6, ASAP1, ABCC4, GTF2I, ATXN2L, SPECC1, NKX2-4, IL17RC,
MICALL2, TNIP1, SCAP, CDT1, NFATC2IP, NOLC1, PARVB, PDCD6IP, TRIOBP, FOXM1, TNS1, TENT4A, ZDHHC18, CORO2A, SIPA1L1, ENOX2, RAD9A, LILRB1, NOTCH3, CCDC88C, DUT, BLTP3B, TBKBP1, KDM5A, CHD4,
CCDC9B, SNAI1, SUGP2, BRSK2, ZNF618, SIRT6, LIN28B, TNRC18, CBX6, CEP131, KIF26B, ARID5A, SRRM1, BAHCC1, USP20, SKA3, MICALL1
